Gene list: GOBP_SARCOMERE_ORGANIZATION
Species: Homo sapiens
Database: MSigDB 2026.2.Hs, GO biological process
Description: sarcomere organization
Exact source: GO:0045214

Members (46):
TCAP, MYBPH, CAV3, WDR1, BMP10, SYNPO2L, MYBPC2, OBSCN, TTN, PRKD1, EDN1, LMOD2, TPM1, MYH3, MYH6, MIR1-1, AKAP13, MYOM1, FHOD3, PLEC, FLNC, KRT19, MYBPC1, CSRP2, CASQ2,
PROX1, TNNT1, ANKRD1, MYOZ2, MYLK3, FLII, TNNT3, MYPN, SIX4, CAPN3, MYOM2, KRT8, ACTN2, CSRP1, MYOZ1, MYOZ3, TNNT2, CASQ1, MYBPC3, CSRP3, MYOM3
